microRNA set: positive regulation of triglyceride biosynthetic process
Species: Homo sapiens
Database: miEAA, miRPathDB GO Biological process mature

microRNAs (4):
hsa-miR-199a-5p, hsa-miR-450b-5p, hsa-miR-6782-5p, hsa-miR-744-5p
